multiple endocrine neoplasia type 2A
Rattus norvegicus, Rat Genome Database disease ontology annotations

A multiple endocrine neoplasia characterized by medullary carcinoma of the thyroid, pheochromocytoma, hyperparathyroidism, and occasionally cutaneous lichen amyloidosis.

Identifier: DOID:0050430
Synonyms: FMTC AND UNCLASSIFIED; MEA 2A; MEA IIa; MEN 2a; MEN2a; MEN 2A syndrome
Parent terms: is a autosomal dominant disease; is a multiple endocrine neoplasia
Child terms with annotated genes: familial medullary thyroid carcinoma (4)
Evidence codes: ISO sequence orthology

Genes annotated directly (3):
- Alk (ALK receptor tyrosine kinase): ISO from ClinVar PMID:28492532
- Ret (ret proto-oncogene): ISO from OMIM; ISO from ClinVar PMID:10024437; ISO from ClinVar PMID:10049754; 9 more
- Sdha (succinate dehydrogenase complex flavoprotein subunit A): ISO from ClinVar PMID:25741868

Further genes annotated to more specific terms (3):
Esr2, Ntrk1, Prlr
